Organism: Homo sapiens
Source: miEAA, miRTarBase mature

microRNAs (2):
hsa-miR-181b-5p, hsa-miR-29b-3p

microRNA set: TCL1A
